Organism: Homo sapiens
Source: Harmonizome dataset GAD Gene-Disease Associations
Set type: disease
Association: gene-disease associations curated from genetic association studies
Measurement: genetic association by data aggregation from genome-wide association and other genetic association studies

Genes (14):
- CDKN2A (cyclin dependent kinase inhibitor 2A)
- CDKN2B (cyclin dependent kinase inhibitor 2B)
- CELSR2 (cadherin EGF LAG seven-pass G-type receptor 2)
- CXCL12 (C-X-C motif chemokine ligand 12)
- KCNE2 (potassium voltage-gated channel subfamily E regulatory subunit 2)
- LDLR (low density lipoprotein receptor)
- MIA3 (MIA SH3 domain ER export factor 3)
- MRPS6 (mitochondrial ribosomal protein S6)
- PCSK9 (proprotein convertase subtilisin/kexin type 9)
- PHACTR1 (phosphatase and actin regulator 1)
- PSRC1 (proline and serine rich coiled-coil 1)
- SLC5A3 (solute carrier family 5 member 3)
- SORT1 (sortilin 1)
- WDR12 (WD repeat domain 12)

Gene set: myocardial infarction (early onset)
disease cluster belonging to disease group cardiovascular (Genetic Association Database)
